# multiple cutaneous and mucosal venous malformations

Organism: Danio rerio
Source: Alliance of Genome Resources disease annotations
Evidence codes: IEA electronic annotation

A vein disease that is characterized by multiple bluish cutaneous or mucosal venous lesions that has material basis in heterozygous mutation in the TEK gene on chromosome 9p21.

Associated genes (1):
- tek (TEK tyrosine kinase, endothelial): implicated via orthology, IEA based on TEK (Hsa)

Identifier: DOID:0050792
Synonyms: cutaneomucosal venous malformation; mucocutaneous venous malformations; VMCM; VMCM1
Parent terms: is a autosomal dominant disease; is a arteriovenous malformation; is a skin disease; is a vein disease
